presumptive cardiac ventricle primitive heart tube
Danio rerio, ZFIN single-gene phenotypes, by affected structure or process

Multi-tissue structure that is part of the primitive heart tube and will become the cardiac ventricle.

Identifier: ZFA:0001720
Parent terms: is a anatomical entity; is a multi-tissue structure; part of primitive heart tube
Aspect: zebrafish anatomy

Genes whose perturbation gives this phenotype (3):
- vegfaa (vascular endothelial growth factor Aa): (cardioblast migration to the midline involved in heart field formation delayed) vegfaa<zf1090/zf1090> ZDB-PUB-170224-3
- pbx4 (pre-B-cell leukemia transcription factor 4): (increased amount) pbx4<b557/b557> ZDB-PUB-200226-3
- atf3 (activating transcription factor 3): (decreased amount) atf3<zf3482/zf3482> ZDB-PUB-200606-7
